Organism: Bos taurus
Source: Gene Ontology annotations
Aspect: biological process
Evidence codes: IBA biological aspect of ancestor; IEA electronic annotation

Genes annotated directly (2):
- HSPA5 (heat shock protein family A (Hsp70) member 5): involved in, IEA
- FICD (FIC domain protein adenylyltransferase): involved in, IBA; IEA

Further genes annotated to more specific terms (3):
- DDRGK1 (DDRGK domain containing 1)
- AGR2 (anterior gradient 2, protein disulphide isomerase family member)
- UFL1 (UFM1 specific ligase 1)

GO term: regulation of IRE1-mediated unfolded protein response
Any process that modulates the frequency, rate or extent of the IRE1-mediated unfolded protein response.
Identifier: GO:1903894
Synonyms: regulation of endoplasmic reticulum unfolded protein response; IRE1 signaling; regulation of IRE1 branch of UPR; regulation of UPR signaling by IRE1 stress sensor
Parent terms: is a regulation of endoplasmic reticulum unfolded protein response
Regulates: regulates IRE1-mediated unfolded protein response
Child terms with annotated genes: negative regulation of IRE1-mediated unfolded protein response (3); positive regulation of IRE1-mediated unfolded protein response (1)
